# chloride:monoatomic cation symporter activity

Organism: Caenorhabditis elegans
Source: Gene Ontology annotations
Aspect: molecular function
Evidence codes: IEA electronic annotation

Enables the transfer of a solute or solutes from one side of a membrane to the other according to the reaction: cation(out) + Cl-(out) = cation(in) + Cl-(in).

Genes annotated directly: enables, IEA (7):
B0303.11, F10E7.9, kcc-1, kcc-2, kcc-3, nkcc-1, T04B8.5

Further genes annotated to more specific terms (10):
- cat-1 (Major facilitator superfamily (MFS) profile domain-containing protein)
- dat-1 (Sodium-dependent dopamine transporter)
- F56F4.3 (Sodium-dependent dopamine transporter)
- mod-5 (Transporter)
- snf-11 (Transporter)
- snf-2 (Transporter)
- snf-3 (Sodium- and chloride-dependent betaine transporter)
- snf-5 (Sodium-dependent transporter snf-5)
- snf-7 (Transporter)
- snf-9 (Sodium-dependent nutrient amino acid transporter 1)

Identifier: GO:0015377
Parent terms: is a chloride transmembrane transporter activity; is a monoatomic anion:monoatomic cation symporter activity
Child terms with annotated genes: sodium:chloride symporter activity (12); potassium:chloride symporter activity (7)
